Relations of Homo sapiens PDE4B in curated interaction databases, through Pathway Commons

PDE4B interacts with ACTN4 (BioGRID) [PMID 34039624]; ADGRG2 (HPRD) [PMID 15174051]; ADRA1B (HPRD) [PMID 15174051]; AGA (HPRD) [PMID 15174051]; AGPAT1 (HPRD) [PMID 15174051]; AHSG (HPRD) [PMID 15174051]; ALB (IntAct/BioGRID/HPRD) [PMID 15174051]; AMPD3 (HPRD) [PMID 15174051]; ANXA6 (BioGRID) [PMID 34039624]; AP1M1 (HPRD) [PMID 15174051]; AP4E1 (HPRD) [PMID 15174051]; APOA1 (IntAct/BioGRID/HPRD) [PMID 15174051]; APOA2 (HPRD) [PMID 15174051]; APOA4 (HPRD) [PMID 15174051]; APOC1 (HPRD) [PMID 15174051]; APOC2 (HPRD) [PMID 15174051]; APOC3 (HPRD) [PMID 15174051]; APOE (HPRD) [PMID 15174051]; ARCN1 (BioGRID) [PMID 34039624]; ATF1 (BioGRID) [PMID 34039624]; ATM (HPRD) [PMID 15174051]; BBC3 (HPRD) [PMID 15174051]; C11orf98 (BioGRID) [PMID 34039624]; C1QA (HPRD) [PMID 15174051]; C1QC (HPRD) [PMID 15174051].
PDE4B interacts with CABLES1 (HPRD) [PMID 15174051]; CALR (BioGRID) [PMID 34039624]; CAMTA1 (HPRD) [PMID 15174051]; CAPZA2 (BioGRID) [PMID 34039624]; CDC45 (HPRD) [PMID 15174051]; CDCP1 (HPRD) [PMID 15174051]; CDK11B (BioGRID) [PMID 34039624]; CEP44 (HPRD) [PMID 15174051]; CFB (HPRD) [PMID 15174051]; CFD (HPRD) [PMID 15174051]; CFH (HPRD) [PMID 15174051]; CFL2 (BioGRID) [PMID 34039624]; CHKB (HPRD) [PMID 15174051]; CLCA2 (HPRD) [PMID 15174051]; CLU (HPRD) [PMID 15174051]; CNMD (HPRD) [PMID 15174051]; CNOT1 (HPRD) [PMID 15174051]; CP (HPRD) [PMID 15174051]; CRB1 (HPRD) [PMID 15174051]; CROT (HPRD) [PMID 15174051]; CST3 (HPRD) [PMID 15174051]; CTSL (HPRD) [PMID 15174051]; DCD (HPRD) [PMID 15174051]; DERL1 (HPRD) [PMID 15174051]; DGKG (HPRD) [PMID 15174051].
PDE4B interacts with DICER1 (HPRD) [PMID 15174051]; DISC1 (IntAct/BioGRID) [PMID 17043677, 31413325, 33961781]; DMD (HPRD) [PMID 15174051]; DNTT (HPRD) [PMID 15174051]; ENO1 (BioGRID) [PMID 34039624]; F2 (HPRD) [PMID 15174051]; F7 (HPRD) [PMID 15174051]; FAM83C (HPRD) [PMID 15174051]; FGA (HPRD) [PMID 15174051]; FLNA (BioGRID) [PMID 34039624]; FN1 (HPRD) [PMID 15174051]; FUS (BioGRID) [PMID 34039624]; G3BP2 (BioGRID) [PMID 34039624]; GABBR1 (HPRD) [PMID 15174051]; GARIN5B (HPRD) [PMID 15174051]; GCN1 (HPRD) [PMID 15174051]; GFAP (HPRD) [PMID 15174051]; GJC2 (HPRD) [PMID 15174051]; GRAP2 (HPRD) [PMID 15174051]; GSN (BioGRID/HPRD) [PMID 15174051, 34039624]; H1-4 (BioGRID) [PMID 34039624]; HBB (BioGRID) [PMID 34039624]; HP (HPRD) [PMID 15174051]; HPX (HPRD) [PMID 15174051]; HSPD1 (BioGRID) [PMID 34039624].
PDE4B interacts with IFRD1 (BioGRID) [PMID 34039624]; IGDCC4 (HPRD) [PMID 15174051]; IGHG1 (HPRD) [PMID 15174051]; IGKC (HPRD) [PMID 15174051]; IMMT (BioGRID) [PMID 34039624]; ITGA2 (HPRD) [PMID 15174051]; ITGB5 (HPRD) [PMID 15174051]; ITIH1 (HPRD) [PMID 15174051]; JARID2 (HPRD) [PMID 15174051]; KCNMA1 (HPRD) [PMID 15174051]; KLK3 (HPRD) [PMID 15174051]; KRT1 (HPRD) [PMID 15174051]; KRT10 (HPRD) [PMID 15174051]; KRT13 (HPRD) [PMID 15174051]; KRT14 (HPRD) [PMID 15174051]; KRT16 (HPRD) [PMID 15174051]; KRT18 (BioGRID) [PMID 34039624]; KRT5 (HPRD) [PMID 15174051]; KRT6A (HPRD) [PMID 15174051]; KRT6B (BioGRID/HPRD) [PMID 15174051, 34039624]; KRT9 (HPRD) [PMID 15174051]; LAT (HPRD) [PMID 15174051]; LCP1 (BioGRID) [PMID 34039624]; LDB3 (HPRD) [PMID 15174051]; LYAR (BioGRID) [PMID 34039624].
PDE4B interacts with MACF1 (HPRD) [PMID 15174051]; MAGEA11 (IntAct/BioGRID) [PMID 24722188]; MIA2 (HPRD) [PMID 15174051]; MID1 (BioGRID) [PMID 34039624]; MOCOS (HPRD) [PMID 15174051]; MOV10 (BioGRID) [PMID 22658674]; MPRIP (BioGRID) [PMID 34039624]; MSH2 (BioGRID) [PMID 34039624]; MYH14 (BioGRID) [PMID 34039624]; MYL4 (HPRD) [PMID 15174051]; MYO1E (BioGRID) [PMID 34039624]; MYO5A (BioGRID) [PMID 34039624]; NCOA3 (HPRD) [PMID 15174051]; NLRC4 (HPRD) [PMID 15174051]; NLRP1 (HPRD) [PMID 15174051]; NONO (BioGRID) [PMID 34039624]; NPAS1 (BioGRID) [PMID 33961781]; NPHS1 (HPRD) [PMID 15174051]; NTRK1 (BioGRID) [PMID 25921289]; NXF1 (BioGRID) [PMID 22658674]; OAT (BioGRID) [PMID 34039624]; OBSL1 (HPRD) [PMID 15174051]; OR2T6 (HPRD) [PMID 15174051]; OR3A2 (HPRD) [PMID 15174051]; OR8D2 (HPRD) [PMID 15174051].
PDE4B interacts with P4HB (BioGRID) [PMID 34039624]; PAFAH1B1 (BioGRID) [PMID 21652625]; PALB2 (HPRD) [PMID 15174051]; PCDH1 (HPRD) [PMID 15174051]; PCED1B (HPRD) [PMID 15174051]; PDE4D (IntAct/BioGRID) [PMID 28514442, 33961781]; PDIA6 (BioGRID) [PMID 34039624]; PDZRN4 (HPRD) [PMID 15174051]; PEG3 (HPRD) [PMID 15174051]; PF4V1 (HPRD) [PMID 15174051]; PKM (BioGRID) [PMID 34039624]; PLA2G4F (HPRD) [PMID 15174051]; PLAG1 (HPRD) [PMID 15174051]; PLOD1 (BioGRID) [PMID 34039624]; POLR3G (HPRD) [PMID 15174051]; POU6F2 (HPRD) [PMID 15174051]; PPBP (HPRD) [PMID 15174051]; PPIA (BioGRID) [PMID 34039624]; PRG4 (HPRD) [PMID 15174051]; PRKACA (HPRD) [PMID 12441002]; PRSS3 (HPRD) [PMID 15174051]; PTPN5 (HPRD) [PMID 15174051]; QDPR (HPRD) [PMID 15174051]; QTRT2 (HPRD) [PMID 15174051]; RABEPK (HPRD) [PMID 15174051].
PDE4B interacts with RANBP2 (HPRD) [PMID 15174051]; RANBP3 (HPRD) [PMID 15174051]; RCBTB2 (IntAct/BioGRID) [PMID 24722188]; RCN3 (BioGRID) [PMID 34039624]; RESF1 (HPRD) [PMID 15174051]; RIC8A (BioGRID) [PMID 34039624]; RLF (HPRD) [PMID 15174051]; RPL24 (BioGRID) [PMID 34039624]; RPL35 (BioGRID) [PMID 34039624]; RPL5 (BioGRID) [PMID 34039624]; RPN2 (BioGRID) [PMID 34039624]; RPS20 (BioGRID) [PMID 34039624]; RPS4X (BioGRID) [PMID 34039624]; RPS8 (BioGRID) [PMID 34039624]; RPSA (BioGRID) [PMID 34039624]; RYR2 (HPRD) [PMID 15174051]; SACS (HPRD) [PMID 15174051]; SAFB2 (HPRD) [PMID 15174051]; SCAF1 (HPRD) [PMID 15174051]; SCN5A (HPRD) [PMID 15174051]; SEC61B (HPRD) [PMID 15174051]; SEMA6C (HPRD) [PMID 15174051]; SERPING1 (HPRD) [PMID 15174051]; SERTAD3 (HPRD) [PMID 15174051]; SETX (HPRD) [PMID 15174051].
PDE4B interacts with SGO2 (HPRD) [PMID 15174051]; SH3BP5 (HPRD) [PMID 15174051]; SLA2 (HPRD) [PMID 15174051]; SLC1A5 (HPRD) [PMID 15174051]; SLC25A13 (HPRD) [PMID 15174051]; SLC9A8 (HPRD) [PMID 15174051]; SMURF2 (BioGRID) [PMID 29100790]; SND1 (BioGRID) [PMID 34039624]; SORBS3 (HPRD) [PMID 15174051]; SPAST (HPRD) [PMID 15174051]; SPATA31A7 (HPRD) [PMID 15174051]; SSR3 (BioGRID) [PMID 34039624]; ST13 (HPRD) [PMID 15174051]; TAF1 (BIND) [PMID 12808131]; THRAP3 (HPRD) [PMID 15174051]; TIAM1 (HPRD) [PMID 15174051]; TLN2 (HPRD) [PMID 15174051]; TMEM115 (HPRD) [PMID 15174051]; TMEM41B (BioGRID) [PMID 34039624]; TNS3 (HPRD) [PMID 15174051]; TPM4 (BioGRID) [PMID 34039624]; TRAPPC11 (HPRD) [PMID 15174051]; TREH (HPRD) [PMID 15174051]; TRIM67 (BioGRID) [PMID 36215168]; TSC22D1 (HPRD) [PMID 15174051].
PDE4B interacts with TTN (HPRD) [PMID 15174051]; TTPAL (HPRD) [PMID 15174051]; TTR (HPRD) [PMID 15174051]; TXNDC2 (HPRD) [PMID 15174051]; XPO1 (BioGRID) [PMID 26673895]; YWHAB (BioGRID) [PMID 34039624]; YWHAQ (BioGRID) [PMID 34039624]; ZBTB33 (HPRD) [PMID 15174051]; ZNF232 (HPRD) [PMID 15174051]; ZNF292 (HPRD) [PMID 15174051].
PDE4B is in a complex with DISC1 (CORUM) [PMID 16293762, 28263187]; HTT (CORUM) [PMID 28263187].